Compound: DIHYDROTANSHINONE I
Species: Homo sapiens
Database: Probes & Drugs

Targets (19):
- ACHE (acetylcholinesterase (Yt blood group)): biochemical pActivity 6.12
- ALDH1A1 (aldehyde dehydrogenase 1 family member A1): biochemical pActivity 4.75
- BLM (BLM RecQ like helicase): biochemical pActivity 4.55
- CYP3A4 (cytochrome P450 family 3 subfamily A member 4): biochemical pActivity 4.9
- FBXO3 (F-box protein 3): biochemical pActivity 5.5
- FTL (ferritin light chain): biochemical pActivity 4.4
- HPGD (15-hydroxyprostaglandin dehydrogenase): biochemical pActivity 4.75
- HSD17B10 (hydroxysteroid 17-beta dehydrogenase 10): biochemical pActivity 4.7
- IDO1 (indoleamine 2,3-dioxygenase 1): biochemical pActivity 5.89
- KDM4E (lysine demethylase 4E): biochemical pActivity 4.45
- KMT2A (lysine methyltransferase 2A): biochemical pActivity 4.55
- LMNA (lamin A/C): biochemical pActivity 4.65
- MAPK1 (mitogen-activated protein kinase 1): biochemical pActivity 4.65
- MAPT (microtubule associated protein tau): biochemical pActivity 5.0
- MEN1 (menin 1): biochemical pActivity 4.55
- RECQL (RecQ like helicase): biochemical pActivity 4.4
- REP: biochemical pActivity 4.89
- THRB (thyroid hormone receptor beta): biochemical pActivity 4.35
- TP53 (tumor protein p53): biochemical pActivity 4.7
